Organism: Arabidopsis thaliana
Source: Gene Ontology annotations
Aspect: cellular component
Evidence codes: EXP inferred from experiment; IBA biological aspect of ancestor; IDA direct assay; IEA electronic annotation

Genes annotated directly (5):
- AT3G09440 (Heat shock protein 70 (Hsp 70) family protein): located in, IDA PMID:14505352; IEA
- IMP4 (Ribosomal RNA processing Brix domain protein): located in, IDA PMID:14505352
- MFP1 (MAR binding filament-like protein 1): located in, EXP PMID:16331467; IEA
- PSD (ARM repeat superfamily protein): is active in, IBA
- TTN7 (Structural maintenance of chromosomes (SMC) family protein): located in, IDA PMID:15972315; IEA

Genes annotated directly: located in, IEA (4):
WPP1, SRO1, RCD1, SRO5

GO term: nuclear matrix
A dynamic, proteinaceous framework within the nucleus of eukaryotic cells, composed of proteins and RNA, that provides structural support for chromatin organization, gene regulation, and nuclear processes.
Identifier: GO:0016363
Synonyms: nucleoskeleton
Parent terms: is a cellular anatomical structure; part of nuclear lumen
